Gene set: PMC3572987-pone.0056308.s001.xls-EVI1 Regulated genes-GENE MECOM
Species: Homo sapiens
Database: Enrichr library Rummagene transcription factors
Study: PMC3572987
Set type: gene sets mined from supplementary tables of open-access papers
Resource: https://rummagene.com/

Genes (86):
- LSM1 (LSM1 homolog, mRNA degradation associated)
- CD300A (CD300a molecule)
- TM2D2 (TM2 domain containing 2)
- DNAJC15 (DnaJ heat shock protein family (Hsp40) member C15)
- HGF (hepatocyte growth factor)
- GPR65 (G protein-coupled receptor 65)
- C3AR1 (complement C3a receptor 1)
- RTL8A (retrotransposon Gag like 8A)
- CD96 (CD96 molecule)
- THBD (thrombomodulin)
- NUPR1 (nuclear protein 1, transcriptional regulator)
- CLDN12 (claudin 12)
- LMNB1 (lamin B1)
- DDHD2 (DDHD domain containing 2)
- H3C14 (H3 clustered histone 14)
- ZNF90 (zinc finger protein 90)
- ZNF595 (zinc finger protein 595)
- TNFSF10 (TNF superfamily member 10)
- NEGR1 (neuronal growth regulator 1)
- PCDHB9 (protocadherin beta 9)
- ZNF716 (zinc finger protein 716)
- ZNF728 (zinc finger protein 728)
- LTBP1 (latent transforming growth factor beta binding protein 1)
- HLA-DRB3 (major histocompatibility complex, class II, DR beta 3)
- EIF4EBP1 (eukaryotic translation initiation factor 4E binding protein 1)
- SERPINE2 (serpin family E member 2)
- RPP25 (ribonuclease P/MRP subunit p25)
- PLAG1 (PLAG1 zinc finger)
- CDKN1A (cyclin dependent kinase inhibitor 1A)
- TREML2 (triggering receptor expressed on myeloid cells like 2)
- YOD1 (YOD1 deubiquitinase)
- LSP1 (lymphocyte specific protein 1)
- LETM2 (leucine zipper and EF-hand containing transmembrane protein 2)
- TMEM106B (transmembrane protein 106B)
- ZNF117 (zinc finger protein 117)
- CD79A (CD79a molecule)
- ANKRD22 (ankyrin repeat domain 22)
- RAB11FIP1 (RAB11 family interacting protein 1)
- ZNF726 (zinc finger protein 726)
- RTL8C (retrotransposon Gag like 8C)
- RYR2 (ryanodine receptor 2)
- ZNF708 (zinc finger protein 708)
- LAT (linker for activation of T cells)
- HLA-DRB5 (major histocompatibility complex, class II, DR beta 5)
- H3C15 (H3 clustered histone 15)
- FAM135B (family with sequence similarity 135 member B)
- CD52 (CD52 molecule)
- IL18RAP (interleukin 18 receptor accessory protein)
- HLA-DRA (major histocompatibility complex, class II, DR alpha)
- STAR (steroidogenic acute regulatory protein)
- RTL8B (retrotransposon Gag like 8B)
- CD74 (CD74 molecule)
- CNIH3 (cornichon family AMPA receptor auxiliary protein 3)
- ZHX2 (zinc fingers and homeoboxes 2)
- MS4A3 (membrane spanning 4-domains A3)
- ASH2L (ASH2 like, histone lysine methyltransferase complex subunit)
- FERMT1 (FERM domain containing kindlin 1)
- TXNDC2 (thioredoxin domain containing 2)
- NEO1 (neogenin 1)
- ABCA3 (ATP binding cassette subfamily A member 3)
- TBC1D19 (TBC1 domain family member 19)
- NFE2L3 (NFE2 like bZIP transcription factor 3)
- CYBB (cytochrome b-245 beta chain)
- SASH1 (SAM and SH3 domain containing 1)
- EMP1 (epithelial membrane protein 1)
- IPCEF1 (interaction protein for cytohesin exchange factors 1)
- PCDHB10 (protocadherin beta 10)
- EFR3B (EFR3 homolog B)
- DNAJA4 (DnaJ heat shock protein family (Hsp40) member A4)
- PDE9A (phosphodiesterase 9A)
- PLPP5 (phospholipid phosphatase 5)
- DOCK9 (dedicator of cytokinesis 9)
- ALCAM (activated leukocyte cell adhesion molecule)
- HLA-DRB1 (major histocompatibility complex, class II, DR beta 1)
- ZNF490 (zinc finger protein 490)
- ZNF732 (zinc finger protein 732)
- ZNF718 (zinc finger protein 718)
- CR1L (complement C3b/C4b receptor 1 like)
- FCGR2A (Fc gamma receptor IIa)
- CR1 (complement C3b/C4b receptor 1 (Knops blood group))
- ABI3 (ABI family member 3)
- H3C13 (H3 clustered histone 13)
- IER3 (immediate early response 3)
- HLA-DRB4 (major histocompatibility complex, class II, DR beta 4)
- P2RY2 (purinergic receptor P2Y2)
- F13A1 (coagulation factor XIII A chain)
